# striated muscle thin filament

Organism: Homo sapiens
Source: Harmonizome dataset GO Cellular Component Annotations
Set type: cellular component
Association: gene-cellular component associations from curated gene annotations
Measurement: association by literature curation

Filaments formed of actin and associated proteins; attached to Z discs at either end of sarcomeres in myofibrils. (Gene Ontology, GO_0005865)

Genes (10):
- ACTA1 (actin alpha 1, skeletal muscle)
- FHOD3 (formin homology 2 domain containing 3)
- LMOD1 (leiomodin 1)
- LMOD2 (leiomodin 2)
- LMOD3 (leiomodin 3)
- TMOD1 (tropomodulin 1)
- TMOD2 (tropomodulin 2)
- TMOD3 (tropomodulin 3)
- TMOD4 (tropomodulin 4)
- TNNT2 (troponin T2, cardiac type)

Link: http://amigo.geneontology.org/amigo/term/GO:0005865
